# histamine N-methyltransferase activity

Organism: Macaca mulatta
Source: Gene Ontology annotations
Aspect: molecular function
Evidence codes: IEA electronic annotation

Catalysis of the reaction: S-adenosyl-L-methionine(1+) + histamine = N(tau)-methylhistamine + S-adenosyl-L-homocysteine + H+.

Genes annotated directly (2):
- HNMT (histamine N-methyltransferase): enables, IEA
- LOC703857 (histamine N-methyltransferase-like): enables, IEA

Identifier: GO:0046539
Parent terms: is a N-methyltransferase activity; is a S-adenosylmethionine-dependent methyltransferase activity
